# Aminoacyl tRNA synthetases

Organism: Homo sapiens
Source: HGNC gene groups

An aminoacyl tRNA synthetase ( aaRS ) is an enzyme that catalyzes the esterification of a specific amino acid or its precursor to one of all its compatible cognate tRNAs to form an aminoacyl-tRNA. In other words, aminoacyl tRNA synthetase simply attaches the appropriate, or 'cognate,' amino acid onto the corresponding tRNA. This is sometimes called 'charging' or 'loading' the tRNA with the amino acid. Once the tRNA is charged, a ribosome can transfer the amino acid from the tRNA onto a growing peptide, according to the genetic code. References: PMID:18767960.

Aminoacyl tRNA synthetases, Class I (19):
CARS1, CARS2, EARS2, EPRS1, IARS1, IARS2, LARS1, LARS2, MARS1, MARS2, QARS1, RARS1, RARS2, VARS1, VARS2, WARS1, WARS2, YARS1, YARS2

Aminoacyl tRNA synthetases, Class II (19):
TARS2, FARS2, AARS2, DARS1, KARS1, NARS2, NARS1, AARS1, DARS2, GARS1, PARS2, SARS1, HARS1, FARSA, FARSB, EPRS1, HARS2, TARS1, SARS2

Identifier: HGNC group 130
Child terms with annotated genes: Aminoacyl tRNA synthetases, Class I (19); Aminoacyl tRNA synthetases, Class II (19)
